Gene set: NOTCH T ALL DOWN SHARMA
Species: Homo sapiens
Database: SignatureDB (Staudt laboratory)

Genes (18):
- CADM1
- CCNG2
- CCR9
- CD200
- CD47
- CD52
- CD8B
- CPEB2
- CTSV
- FBXL12
- GLCCI1
- IFNGR1
- LGALS1
- LZTFL1
- RAPGEF4
- RORC
- STK3
- DYNLT5
